Organism: Canis lupus familiaris
Source: Gene Ontology annotations
Aspect: cellular component
Evidence codes: IBA biological aspect of ancestor; IEA electronic annotation

Genes annotated directly: part of, IBA; IEA (4):
- ENY2
- LOC100688271
- MCM3AP (minichromosome maintenance complex component 3 associated protein)
- PCID2 (PCI domain containing 2)

GO term: transcription export complex 2
A protein complex that couples SAGA-dependent gene expression to mRNA export at the inner side of the nuclear pore complex (NPC). The TREX-2 complex is tethered to the inner side of the NPC via the nucleoporins Nup1 and Nup60; in S. cerevisiae it contains Sac3p, Thp1p, Sem1, Sus1p and Cdc31p.
Identifier: GO:0070390
Synonyms: Sac3-Thp1-Sus1-Sem1-Cdc31 complex; TREX-2 complex
Parent terms: is a nuclear protein-containing complex
